P70S6KB/RPS6KB2
Homo sapiens, PTMsigDB

Category: kinase substrate sites curated by PhosphoSitePlus

Substrates and sites (7):
- HSPB1 (heat shock protein family B (small) member 1): S82; S78
- GSK3B (glycogen synthase kinase 3 beta): S9
- EEF2K (eukaryotic elongation factor 2 kinase): S366
- TARBP2 (TARBP2 subunit of RISC loading complex): S283
- KRT18 (keratin 18): S53
- HNRNPA1 (heterogeneous nuclear ribonucleoprotein A1): S4; S6
- RICTOR (RPTOR independent companion of MTOR complex 2): T1135
